# magnesium ion binding (GO:0000287)

Organism: Caenorhabditis elegans
Source: WormEnrichr library GO Molecular Function 2018
Set type: genes annotated to a Gene Ontology molecular function

Genes (10):
figl-1, hprt-1, R151.10, dut-1, crn-1, msh-2, Y62E10A.13, ttx-7, wrn-1, C01G10.7
